M15.39
Homo sapiens, BloodGen3 blood transcription modules

Module aggregate: A8
Method: co-expression across 16 blood transcriptome conditions

Genes (32):
- BRMS1 (BRMS1 transcriptional repressor and anoikis regulator)
- IKBKG (inhibitor of nuclear factor kappa B kinase regulatory subunit gamma)
- WWP2 (WW domain containing E3 ubiquitin protein ligase 2)
- ACTR1A (actin related protein 1A)
- LTB (lymphotoxin beta)
- COASY (Coenzyme A synthase)
- RHBDD1 (rhomboid domain containing 1)
- SRF (serum response factor)
- ZDHHC5 (zDHHC palmitoyltransferase 5)
- FBH1 (F-box DNA helicase 1)
- C14orf93 (chromosome 14 open reading frame 93)
- TNFRSF14 (TNF receptor superfamily member 14)
- MAP7D1 (MAP7 domain containing 1)
- EIF3B (eukaryotic translation initiation factor 3 subunit B)
- TMEM115 (transmembrane protein 115)
- ABR (ABR activator of RhoGEF and GTPase)
- TUBG1 (tubulin gamma 1)
- SLX4 (SLX4 structure-specific endonuclease subunit)
- ELOA (elongin A)
- MGC10997
- RAB40C (RAB40C, member RAS oncogene family)
- SGF29 (SAGA complex associated factor 29)
- C6orf47 (chromosome 6 open reading frame 47)
- CLK3 (CDC like kinase 3)
- JOSD1 (Josephin domain containing 1)
- NDST2 (N-deacetylase and N-sulfotransferase 2)
- SLC75A1 (solute carrier family 75 member 1)
- TAPBPL (TAP binding protein like)
- AP1M1 (adaptor related protein complex 1 subunit mu 1)
- ARFGAP2 (ARF GTPase activating protein 2)
- NOL12 (nucleolar protein 12)
- ZNF672 (zinc finger protein 672)
